Organism: Mus musculus
Source: Alliance of Genome Resources curated wild-type expression
Aspect: anatomical structure

Genes expressed here (17):
- Bmpr1a (bone morphogenetic protein receptor, type 1A): (TS25, RNA in situ) PMID:17299133
- Notch1 (notch 1): (TS21, RNA in situ) PMID:15882997
- St18 (suppression of tumorigenicity 18): (TS21, RNA in situ) PMID:17928203
- Adamts10 (ADAM metallopeptidase with thrombospondin type 1 motif 10): (TS23, RNA in situ) PMID:15355968; (TS25, RNA in situ) PMID:15355968
- Nos2 (nitric oxide synthase 2, inducible): (TS19, immunohistochemistry) PMID:15609086
- Notch2 (notch 2): (TS21, RNA in situ) PMID:15882997
- Gja1 (gap junction protein, alpha 1): (TS27, immunohistochemistry) PMID:24139799; (TS24, immunohistochemistry) PMID:24139799
- Kit (Kit proto-oncogene receptor tyrosine kinase): (TS26, immunohistochemistry) PMID:20142273; (TS24, immunohistochemistry) PMID:20142273
- Ccn2 (cellular communication network factor 2): (TS24, RNA in situ) PMID:12712324; (TS22, RNA in situ) PMID:12712324
- Fgf7 (fibroblast growth factor 7): (TS24, RNA in situ) PMID:7655084; (TS22, RNA in situ) PMID:7655084
- Hlx (H2.0-like homeobox): (TS20, RNA in situ) PMID:8901056; (TS22, RNA in situ) PMID:8901056; 1 more
- Mdk (midkine): (TS24, immunohistochemistry) PMID:7867507
- Extl3 (exostosin-like glycosyltransferase 3): (TS19, RNA in situ) PMID:14618397
- Ntf3 (neurotrophin 3): (TS25, knock-in reporter) PMID:20387078
- Bmp4 (bone morphogenetic protein 4): (TS20, RNA in situ) PMID:19660448; (TS19, RNA in situ) PMID:19660448
- Pdgfra (platelet derived growth factor receptor, alpha polypeptide): (TS23, immunohistochemistry) PMID:42202986
- Notch4 (notch 4): (TS21, RNA in situ) PMID:15882997

Further genes annotated to more specific terms (3):
- Alk (anaplastic lymphoma kinase)
- Aldh1a2 (aldehyde dehydrogenase family 1, subfamily A2)
- Gpx7 (glutathione peroxidase 7)

Structure: duodenum mesenchyme
Identifier: EMAPA:36383
Parent terms: is a small intestine mesenchyme; part of duodenum
Child terms with annotated genes: duodenum rostral part mesenchyme (3); duodenum caudal part mesenchyme (1)
